Organism: Arabidopsis thaliana
Source: UniBind robust binding sites (part 3 of 3)
Method: ChIP-seq peaks with a well-placed motif match, within 1000 bases of a transcription start site

Genes with a site, most supported first, continued:
AT5G61530, AT5G61590, AT5G09020, AT5G61670, CNX1, AT5G61820, AT5G61830, GUT1, LFY, APO3, AT5G61940, IQD23, BAG2, AT5G62130, MIR399c, GT18, AT5G09050, MYB99, AT5G62340, AT5G09060, BAG7, CDF1, U2.15, EB1B, AT5G09085,
HA11, AT5G62710, AtVEX1, AT5G62860, AT5G62900, HCA2, emb1692, AT5G09145, AT5G63085, AT5G63190, AT5G63375, AT5G63380, AT5G63440, AT5G63490, AT5G63500, GAMMA CAL1, AT5G09170, AT5G63620, AT5G63640, SNRK2.5, PDF2.5, AT5G63680, AT5G63700, NAC102, UVR8,
RGLG3, SAL1, PSAN, ERS, XYP1, AT5G64170, AT5G64180, AOX2, AT5G64220, EXL2, AT5G64320, AT5G64395, AT5G64400, AT5G64430, AT5G64505, TIN1, AT5G09200, AT5G09205, AT5G64572, IDL2, AT5G64710, AT5G64780, AT5G64790, WRKY51, ABCF5,
AT5G64850, AT5G64870, AT5G64880, PROPEP3, AT5G64910, CPR5, ATH13, AT5G64970, AT5G64980, AT5G09295, MAF3, MAF4, AT5G65100, ACX2, AT5G65120, AT5G65130, TPPJ, SDH2-3, AT5G65205, AT5G65207, AT5G65250, AT5G65260, RABA4a, AT5G65300, AT5G65320,
AT5G09335, AGP7, AT5G65470, AT5G09405, GTE7, AT5G09455, XTH6, AT5G65840, AT5G65850, ACR1, AT5G65920, CHY1, AT5G65950, AT5G65990, AT5G66050, HIPP27, AT5G66120, ATRAD17, ARO2, AT5G66330, AT5G66335, AT5G66340, SHI, RAB18, PLP3b,
MAN7, AT5G66480, AT5G66490, GAMMA CA3, AT5G66520, AT5G66560, AT5G66580, AT5G09635, AT5G66607, DAR7, AT5G09645, DAR6, AT5G09665, UGT72E2, HB53, AT5G09695, IDD1, AT5G66780, AT5G66810, SNRK2.3, AT5G66940, AT5G66985, ABA1, HEC1, AT5G67140,
EPS1, AT5G67170, TOE3, DEAR2, AT5G09845, AT5G67220, IRX14-L, SKIP2, NRAMP4, ARA12, CGLD27, AT5G67410, AT5G67430, ZF1, AT5G67455, AT5G67460, AT5G67490, VDAC2, DCL1, AT1G01080, AT1G01170, AT1G01180, AT1G04013, RABA3, AT1G01210,
AT1G01305, AT1G01320, AT1G01335, PIP1C, AT1G01630, AT1G01880, AT1G01890, SBTI1.1, AT1G02110, AT1G02180, AT1G02190, CER1, AT1G04103, NIMIN1, AT1G02610, FZL, AT1G04167, AT1G03200, AT1G04177, AT1G03510, AT1G03515, NAF1, AT1G03540, AT1G03660, AT1G04203,
THM1, AT1G03687, AT1G03730, ERF10, AT1G03810, FLA9, PCS2, XIB, AT1G04290, CKL13, AT1G04445, AT1G04490, TPR4, AT1G04540, AT1G04570, YUC3, AT1G04700, AT1G04990, AT1G05410, AT1G05510, AT1G04407, AT1G05840, AT1G06020, AT1G06050, AT1G06060,
AT1G04447, AT1G06170, AT1G06330, AT1G06340, AT1G06360, AT1G04453, TPS7, PMD2, AT1G06640, AT1G06840, EXO70B2, SLP1, AT1G07040, AT1G04573, SMO2-1, AT1G07520, AT1G07795, AT1G07850, AT1G07930, GATA11, TPST, AT1G08035, LIG1, TGA9, AT1G04653,
AT1G08340, FATB, AT1G04657, AT1G08610, PKDM7D, AT1G08800, BON3, AT1G08985, AT1G09040, SRC2, AT1G09260, IMPA-4, AT1G09500, PIF3, GLP5, PHYA, AT1G09645, AT1G09750, iPGAM1, XBCP3, HEMA2, RAS1, AT1G09980, FRS11, AT1G10250,
AT1G10588, AT1G10640, AT1G10650, ACLA-1, AT1G10740, LOV1, AT1G10990, scpl31, AT1G04837, AT1G11090, AT1G11120, AT1G11125, AT1G11185, STP1, AT1G11440, AT1G11592, AT1G11593, AT1G04877, APA1, AT1G11915, AT1G11940, SNOR111, AT1G12015, FMO GS-OX5, RFL1,
AT1G04943, AT1G04947, AT1G12411, ARK3, AT1G12530, PEPKR1, RBL6, AT1G12760, AT1G12805, AT1G12810, AFB3, RSH2, CYP71B7, AT1G13195, ACA.l, LINC2, AT1G05007, AT1G13380, AT1G13390, ST4B, ST4C, GT-1, AT1G13460, AT1G13930, WRKY4,
AT1G05053, AT1G14130, U2.14, AT1G14160, AT1G14170, AT1G14185, AT1G14270, PKS2, UBC1, PER4, AT1G14580, AT1G14600, AT1G14710, TTA1, SDS, AT1G14755, AT1G14930, AT1G15010, AT1G15090, AT1G15470, AT1G15530, AT1G15540, AT1G15840, WAKL2, OCT3,
RDH2, PAB1, AT1G16870, ACR11, AT1G05283, SPS2, CYP72C1, AT1G17080, AT1G17230, AT1G17345, UBP1B, AT1G17545, HAB2, AT1G17620, AT1G17630, PRA1.F1, PEPC1, AT1G17960, AT1G17970, GC2, RABA6b, IBS1, AT1G05407, AT1G05413, MYB47,
AT1G19190, AT1G19430, KCS4, AT1G19450, ABCI14, AT1G19960, TAF11b, AT1G05517, AT1G20015, FNR2, CYCB2;3, AT1G05567, AT1G20740, AT1G20820, MCD1, PHT1;8, AT1G05623, AT1G21060, AT1G21660, AT1G21670, AT1G21730, AT1G21920, AT1G22230, AT1G22460, AT1G22570,
HIPP22, MDP40, PIN7, AT1G23110, AT1G23120, AT1G23340, AT1G05813, CSLA03, ARF1, AT1G23880, AT1G23960, AT1G24000, CSLA10, AT1G24080, AT1G24090, AT1G24095, ARL1, AT1G24405, AT1G24420, MYB116, CLE43, AT1G25550, AT1G26380, AT1G26400, AT1G06013,
AT1G26730, AT1G26800, AT1G06037, AtHB23, AT1G27120, AT1G06043, GSTU13, AT1G06047, AT1G27200, AT1G06057, AT1G27290, AT1G06083, AT1G27300, ACA1, LTPG1, AT1G06117, AT1G06127, AT1G28190, DYL1, LCR31, AT1G28590, AT1G06197, AT1G06203, AT1G29025, AT1G06217,
AT1G29070, COR413IM1, AT1G06257, AT1G29420, AT1G29470, AT1G29670, AT1G29870, GA2OX2, AT1G30050, AT1G30290, AT1G30300, NF-YA7, WRKY14, AT1G30690, GlcNAc1pUT1, AT1G31240, AT1G31243, AT1G31760, AFH14, AT1G31920, AT1G32140, bZIP68, TOM2A, NAC011, AT1G32650,
AT1G32690, AT1G06607, AT1G32710, AT1G06677, AT1G33612, AT1G34040, AT1G34150, AT1G34200, AT1G06753, STOP1, AT1G34640, PHI-1, AT1G35250, AT1G06867, U1.14p, AT1G35353, AT1G35430, FBH1, AT1G35510, AT1G06927, AT1G36060, AT1G36390, AT1G36940, NIA2, MIR5024,
NPQ4, AT1G44770, AT1G44780, AT1G45150, RD21A, AT1G47300, AT1G47370, AT1G47400, 5PTASE11, AT1G07383, AT1G07397, AT1G07407, SERPIN1, AT1G48100, AT1G48200, AT1G48210, GLN1;5, AT1G48690, AT1G48698, AT1G07527, CLE11, AT1G49010, BBX17, AT1G49200, ACT8,
RTV1, AT1G49500, AT1G07583, AT1G07587, ABF1, AT1G49900, BUB3.2, AT1G50040, BCAT7, AT1G50100, AT1G50280, AT1G50290, AT1G50590, AT1G07657, AT1G50830, POLGAMMA2, AT1G07693, AT1G50890, GDC1, AT1G51210, AT1G51540, AT1G51790, AT1G52155, PERK15, AT1G52510,
FRS6, AT1G53080, AT1G07873, ERF8, AT1G53180, AT1G53190, AT1G53210, TCP3, PPC1, AT1G53430, MSL4, MUM4, CID8, AT1G53655, AT1G54020, AT1G54120, NAC020, ACP3, AT1G07977, AT1G54670, AT1G54680, AT1G07983, GAMMA-H2AX, AT1G54700, AT1G55210,
AGP21, AT1G55335, AT1G55340, CAX5, SIP1, AT1G55840, AT1G55917, SERAT2;1, AT1G56000, AT1G56145, AT1G56150, AT1G56423, SVB, CYP96A15, VIM1, AT1G08193, AT1G58037, AT1G08213, AT1G08217, HEMA1, AAP1, AT1G58400, AT1G08247, RBP1, AT1G58602,
ZCF37, BPEp, AT1G59880, AT1G08297, TPS10, AT1G60545, AT1G60610, RPAC43, AT1G60630, NIK3, AT1G08353, AT1G60910, AT1G60913, AT1G60970, AT1G61100, AT1G61165, AT1G61350, BGLU45, AT1G61840, AT1G61890, AT1G61930, AT1G08487, AT1G62270, AT1G62290, AT1G62520,
KAS III, AT1G62770, ACS10, NRS/ER, AT1G63010, AT1G63170, AT1G63220, AT1G63640, AT1G63720, AT1G08623, AT1G63840, ROH1, MDAR6, AT1G64010, AT1G64020, RBOH F, DAA1, AT1G64120, AT1G08653, AT1G64140, AT1G64455, APO1, CYP89A6, GTG1, AT1G65000,
AT1G65110, SCRL2, GTB1, GLC, AT1G65510, DEG4, AT1G65720, YSL7, cICDH, AT1G66045, VIM2, AT1G66190, GSR2, WRKY67, AT1G67000, LINC1, AT1G67900, HSFA8, CCOAMT, MAP70-1, IDD14, AT1G68400, AT1G08997, AT1G68580, PERK9,
PPC4, NUDX1, AT1G68770, IDA, AT1G68810, AT1G68820, AT1G68862, AT1G68872, AT1G68875, WIT2, AT1G68920, AT1G69130, AT1G09047, CRC, AT1G69250, AT1G69430, AT1G09063, TCP15, AT1G69900, AT1G09133, AT1G70040, AT1G70050, LGT8, AT1G70270, BCA4,
PERK13, CRK2, TAA1, TIFY7, GH9B1, PGM2, AT1G70740, AT1G09193, NdhL, AT1G70960, HIPP20, AT1G71520, AT1G71828, SERK1, AT1G71866, AT1G71910, AT1G72140, AT1G72420, AT1G72570, ELF4-L2, AT1G09337, AT1G72760, AT1G72780, AT1G72790, AT1G72852,
AT1G72855, AT1G72890, PEPR1, CLE1, KTI1, AT1G09387, MKK9, PIN1, ALPHA DOX2, AT1G73740, SARD1, AT1G09417, SOT16, AT1G09453, AT1G74470, AT1G74510, MYB31, QKY, AT1G74910, AT1G75150, AT1G75160, ERDL6, AT1G75230, AT1G75360, AT1G75560,
AT1G75570, AT1G09577, CLV1, AT1G75900, AT1G76010, CDSP32, ECH2, AT1G76210, AT1G76350, AT1G76400, AT1G76405, CUC3, SOB3, AT1G76600, AT1G76620, CML38, AT1G76720, LSM3B, AT1G76870, PRAF1, ACR3, AT1G77330, RFC3, AT1G77520, AT1G77580,
AT1G77660, AT1G77670, AT1G09743, AT1G09747, AT1G77770, AT1G09763, RAP2.4, UNE2, AT1G78265, AT1G09803, GRF2, AT1G09807, AT1G78310, GSTU22, GSTU19, AT1G78420, AT1G09813, AT1G78480, CYP708A3, AT1G09823, AT1G78560, RHM1, NADK3, LZF1, GGH3,
AT1G78720, AT1G78820, AT1G78830, AT1G78880, AT1G78890, AT1G78915, VP2, LUP2, AT1G79020, GA2, SYP52, AT1G09897, RAD23B, AT1G79660, NUDT3, TMM, CBSX4, AT1G80165, AT1G80180, PSF1, DGR1, AT1G80245, AT1G80250, AT1G80360, AT1G80400,
AT1G09977, AT1G80520, AT1G80950, AT1G80960, PAP1, RPI2, AT2G01310, ABCG7, MLP329, AT2G04005, PAP8, SOS1, LCR69, PSKR1, AT2G04255, AT2G03240, AT2G04505, AT2G03300, NRP1, CR88, ZIP7, AT2G04190, AT2G04805, LHCB2.1, AT2G05310,
AT2G05518, MIR396a, AT2G10608, AT2G13720, SERK4, LURP1, AT2G14660, AT2G15020, AT2G06315, AT2G06345, LTP, AT2G06415, AT2G15340, ATHM3, AT2G15690, OTP51, AT2G16220, AT2G16405, AT2G16450, AT2G16580, AT2G16750, AT2G16790, AT2G16800, AT2G16890, LYM2,
AT2G06905, AT2G06935, AT2G06945, AT2G06955, AT2G17600, AT2G17680, AT2G17710, AT2G17760, CSP3, AT2G17880, AT2G17975, ATSLY1, AT2G07025, SRS4, AT2G07055, AT2G18220, GUT15, GGPS4, AT2G18940, HPT1, AT2G18980, AT2G19120, AT2G19130, CKX2, AT2G19572,
AT2G19780, HXK2, AT2G07255, GC1, AT2G19960, AT2G20360, AT2G20560, AT2G20562, AT2G20635, DGK5, AT2G21180, AT2G21187, XK-1, AT2G21380, AT2G21500, AT2G21550, AT2G22280, RABH1d, AT2G22426, HB6, AT2G22440, AT2G22460, AT2G22465, AT2G22530, AT2G22650,
AT2G22660, GRF1, AT2G22905, NAGS1, AT2G07855, scpl10, SCPL9, AT2G07860, AT2G07870, CYP96A1, AtMT4b, MYB70, CPT, XLG1, MES8, MES1, AT2G23690, BLH4, LYK4, CNGC6, AT2G23985, GDU4, GPX1, AT2G25150, RR12,
AT2G25200, VAMP712, AT2G25450, CESA10, AT2G25730, AT2G26190, AT2G26360, PIP5K3, AT2G26450, HO2, SPX2, AT2G08150, AT2G08155, AT2G08160, SEH, AGL41, ABCG32, FUS12, AGO4, NTL8, AT2G27310, HDT4, AT2G27850, AGO5, AT2G08215,
AT2G28130, AT2G28140, BGAL8, PK1B, CYP707A2, AT2G08315, HAI3, GSTU6, GSTU5, AT2G29452, AT2G29654, AT2G29670, AT2G29735, UGT71C2, AT2G30020, AT2G30310, OFP17, AT2G30460, AT2G30550, AT2G30780, GSTF9, AT2G30984, AT2G30985, AT2G30990, AT2G31018,
ORP1A, AT2G08435, ATX1, RABA5d, TEJ, SOBIR1, AT2G32040, AT2G32190, AT2G08505, AT2G08510, MIR417, AT2G32275, GLR5, AXL, AP4.3A, AGO6, COP1, AT2G33320, RALFL19, AT2G08645, iqd9, AT2G34110, AT2G34123, AT2G34186, AT2G34190,
AT2G34325, AT2G34350, CYP710A1, JAZ7, PTAC12, AT2G34655, AIR9, ACD11, AT2G34730, AT2G34740, AT2G34810, AT2G34930, VSR5, AT2G34950, AT2G35040, AT2G35050, AT2G35070, GIK, AT2G35290, bZIP16, AT2G35540, BRXL1, PGSIP7, AT2G35795, AT2G35810,
AT2G35820, AT2G35840, AT2G35850, OFP15, ABS2, AT2G36140, AT2G36145, AT2G36290, AT2G36295, AT2G08790, AT2G36410, TRM27, AT2G36500, MAT3, RAX2, MEMB11, AT2G36950, AT2G37050, LOG3, AT2G37220, RPS5B, ABCG33, AT2G37440, AT2G37780, AKR4C10,
AT2G37820, AT2G37840, AT2G08900, AT2G08905, AT2G08910, AT2G08915, SOUL-1, IRX12, AT2G38090, AT2G38370, IREG1, AT2G38480, AT2G38500, LP1, PECT1, AT2G38870, NF-YB1, AT2G39130, AT2G09010, CCR2, MLO12, SNZ, AT2G39320, AT2G39360, ABCB6,
UMAMIT14, AT2G39650, PXN, AT2G39975, AT2G09095, AT2G09110, ELF4, AT2G40113, AT2G40430, KT2, AT2G09160, AT2G09225, AT2G41105, CAM2, SIB2, AT2G09260, AT2G09265, AT2G41550, AT2G41670, AT2G41990, AT2G42150, AT2G42247, AT2G42365, AT2G42425, AT2G42485,
AT2G42660, AT2G42955, AT2G43560, IQD14, AT2G43700, LSM6B, AT2G43870, HOL2, AT2G44060, AT2G44230, AT2G44360, AT2G44380, AT2G44390, AT2G44400, AT2G44410, BGLU15, BGLU28, ERF13, AT2G09575, CYP704A1, AT2G09585, AT2G09590, AT2G44920, ASG3, AT2G45010,
AT2G45100, EXPB4, CYP76C1, AT2G45850, TRM13, AT2G46060, BPS2, LCBK2, AT2G46150, AT2G46160, SPA1, AT2G46360, CPC, GAUT2, AT2G46490, AT2G46690, KCS13, NST1, CCA1, AT2G09760, SDR3, BOR1, POP1, AT2G09945, ABCC4,
AT2G47820, DEG2, AT2G48080, PTB1, VMA10, AT3G01400, AT3G01430, AT3G01035, AT3G01475, AT3G01520, AT3G01760, AT3G01890, AT3G01930, AK3, AT3G02030, AT3G01075, AT3G02120, AT3G01115, AT3G02510, GRF7, RAD23C, LBD41, AT3G02590, LPP3, AT3G02750,
ZFN1, ILR1, AT3G02880, GASA5, AT3G02890, NAC045, AT3G03230, AT3G03240, HDG8, AT3G03272, AT3G03280, AT3G03400, CYP89A9, NPC4, MS2, SAUR29, AT3G03826, AT3G03845, AT3G03847, SAUR26, AT3G03940, AT3G04010, AT3G04020, APY1, emb2171,
AT3G04525, PPCK2, RALFL21, SWP, AT3G04855, AT3G05150, AT3G05320, AT3G01645, AT3G05460, PLDP2, AT3G05860, APC11, AT3G05932, AT3G05935, AT3G05936, AT3G05940, AT3G06125, AT3G06210, MEE32, AGP27, NHX4, AT3G06390, CHR11, SFR2, AT3G01865,
MORF3, IBR3, AT3G06890, AT3G06895, U4.2, PDE320, AT3G06962, LCR43, SGT, AT3G07025, AT3G07180, AT3G07185, AT3G07200, AT3G07340, PUB9, AT3G07550, iPGAM2, AT3G08600, AT3G08840, AT3G09010, AT3G09020, AT3G09030, LAC7, AT3G02195, AT3G09340,
Fes1A, MT2A, PAH1, AT3G09570, CCR1, AT3G09870, ATB' BETA, AT3G09950, AT3G09960, DML2, AT3G10260, AT3G10330, PAL4, AT3G10510, AT3G10720, AT3G10760, AT3G10770, AT3G10780, WOX5, AT3G11325, AT3G11390, PP2CA, GPAT5, AT3G02435, AT3G02445,
AT3G11640, AT3G11860, AT3G12150, SCPL15, TGA6, AT3G12410, FYD, DRT100, emb2742, AT3G12710, AT3G02585, AT3G12730, ALIS1, AT3G12830, BRG3, AT3G13000, SERAT2;2, AGP12, AT3G13672, LDL2, AT3G13882, AT3G02805, AT3G02815, EXO70D3, AT3G14100,
AT3G14185, AT3G14200, FAB1B, AT3G14560, AT3G02995, SWEET2, AT3G15115, CUC1, AT3G15350, UBC25, AT3G15440, AT3G15450, AT3G15480, AT3G15570, AT3G15578, AT3G15760, AT3G15860, AT3G15870, MFP1, AT3G16010, AT3G16210, DELTA-TIP, AT3G16280, AT3G16330, AT3G16350,
AT3G03295, AHP4, JR1, MPPalpha, AT3G03335, AT3G16560, AT3G03375, TPR2, RR1, COBL8, AT3G17020, AT3G17090, AT3G03455, AT3G17130, AT3G17155, AT3G17160, TAS3, EMB2786, AT3G03475, MTO3, AT3G17400, AT3G17480, CIPK1, AT3G17580, ENA,
AT3G17770, AT3G17780, PAP17, AT3G18230, ASPG1, MSH2, AT3G03705, ACT2, AT3G19030, AT3G19035, AT3G19080, DNF, AT3G03805, AT3G03815, ABF4, AT3G19330, AT3G19370, AT3G19680, AT3G03915, AT3G19870, AT3G03925, AT3G19895, AT3G19900, AT3G19910, AT3G19950,
CYP705A19, CYP705A22, ERF7, AT3G20370, GRP5, EIN3, UBP7, AT3G21290, AT3G21320, AT3G21465, AHP1, DMP2, AT3G21650, AT3G22070, AT3G22415, WNK2, AT3G22490, AT3G04305, AT3G04315, IAA2, AT3G23160, MYB15, FIB4, CYN, AT3G04455,
AT3G23510, DVL21, AT3G23690, XTH16, AT3G23740, AT3G23880, GFAT, AT3G24210, AT3G24420, AT3G04665, AT3G24490, HSFC1, AT3G04745, PERK1, AT3G24640, AT3G24715, CLE41, FaTA, CHUP1, AT3G25727, AOC3, AT3G26110, AT3G26115, TEL1, AT3G04975,
CYP71B34, CYP71B35, AT3G26450, AT3G26460, AT3G26470, AT3G05045, PHT2;1, AT3G26742, ICE1, AT3G26750, AFB2, TCP20, AT3G27090, AT3G27410, AT3G27415, UKL5, AT3G27590, AT3G27600, LHCB2.3, MYB118, AT3G05305, AT3G27880, UMAMIT41, PMZ, AT3G28310,
CYP81D11, RLP43, AT3G05605, AT3G05705, AT3G29240, SDR4, UGD2, AT3G05815, AT3G05825, AT3G29720, AT3G29760, MES11, AT3G05995, AT3G30165, AT3G06045, AT3G30300, AT3G30305, SUS4, AT3G06615, LTPG2, AT3G06675, AT3G43960, AT3G44190, AT3G06765, AT3G06845,
FAR4, FAR8, PSK3, AT3G44798, AT3G07075, AT3G45577, AT3G45770, EXLA3, AT3G45965, EXLA1, AT3G07365, HSP17.4, HERK1, AT3G07395, AT3G46320, ACT12, AT3G07435, AT3G46540, AT3G46570, AT3G46720, CRR2, TOPP5, AT3G46960, AT3G47040, AT3G47550,
AT3G47560, AT3G47570, TCP14, ABCA7, ALDH2B4, SUO, AT3G48140, AT3G48515, AT3G48550, AT3G48660, CXE13, AT3G48710, AT3G48760, AT3G48790, AT3G48940, AT3G49115, AT3G49440, LSU3, DIN11, BCAT3, AT3G49730, AT3G49744, AT3G08085, AT3G49900, LBD38,
AT3G50020, AT3G50130, HEC2, AT3G50350, AT3G50400, AT3G50580, AT3G08120, AT3G50620, AT3G50685, UGT72E1, AT3G50780, AT3G50895, AT3G50940, AT3G51150, AT3G08185, AT3G51180, AT3G51350, AT3G08200, ACX4, AT3G51930, AT3G51950, AT3G08215, BZIP24, ASAT1, GTE6,
AT3G52285, IQD3, AT3G52350, AT3G52360, SYP122, AT3G52460, AT3G52605, AT3G52610, AT3G52710, PAP20, AT3G52830, AT3G52870, AT3G52941, AT3G52950, STV1, SRPK4, AT3G53370, TRM19, PPa4, RBL4, TRFL4, SIGC, AT3G53960, PAS1, AT3G54100,
PUMP1, AT3G54190, AT3G54200, AT3G54250, WRI1, AT3G54460, GR, ZR3, ABCG18, SDIR1, AT3G55540, AT3G55566, AT3G55640, AT3G55700, AT3G55735, PROT2, AT3G55840, LAF3, CSLA14, AT3G56210, AT3G56250, UMAMIT10, PPD6, AT3G08765, AT3G56930,
AT3G57020, AT3G57070, BG1, AT3G57340, AT3G57470, CPK32, AT3G57630, AT3G57790, AT3G57800, AT3G09095, BZIP61, LBD29, AT3G58210, AT3G58600, AT3G58610, AT3G59120, AT3G59430, AT3G59440, AT3G59923, AT3G59926, AT3G09275, AT3G60090, DIN2, AT3G60380, AT3G60415,
AT3G60510, AT3G60590, AT3G61010, AT3G61310, AT3G61320, AT3G61420, PIP1A, AT3G61670, AT3G62000, AT3G62050, AT3G62380, AT3G62400, CP12-2, BZIP53, AT3G62430, AT3G09775, AT3G62528, AT3G62530, AT3G62650, AT3G62840, AT3G63020, MBD4, CYCP1;1, RANGAP1, TKL,
APG1, GG1, PLDBETA2, AT4G00305, EDA8, AT4G03575, CRCK2, TRM15, BSK3, AT4G00889, CRK41, AT4G03855, AT4G01330, AT4G01350, BPS3, AT4G01400, AT4G01410, AT4G01460, AT4G01780, AT4G01810, AT4G01960, AT4G04065, AT4G02170, SEC15B, SAG21,
MIR2936, AT4G02410, MLO1, AT4G04355, MIR826a, AT4G03040, MIR826b, DFL2, AT4G03405, AT4G03410, AT4G03600, AT4G03610, AT4G03965, AT4G04630, AT4G05470, UMAMIT20, APRL6, MYB6, GASA3, AT4G09890, AT4G10010, AT4G05760, CNX7, ATSPS4F, AT4G11213,
AT4G11216, AT4G11300, AT4G05865, AT4G05870, AT4G11450, CRK30, RALFL28, AT4G11521, AT4G11610, AT4G11630, AT-HSFB2B, TRM10, AT4G11870, SEC1B, AT4G12340, AT4G12680, AT4G12731, AT4G12735, AT4G13050, AT4G13265, AT4G13270, AT4G13495, AT4G13540, AT4G06135, AT4G13580,
AT4G13620, RALFL31, AT4G13955, AT4G13990, RALFL32, AT4G14020, AT4G14450, ATBET12, AT4G06205, AT4G14620, APS3, AT4G14746, AT4G06280, AT4G14819, AT4G14990, CCT2, SDG2, CYP702A3, AT4G15390, CYP702A6, ATB' GAMMA, AT4G15430, PPDK, AT4G15545, AT4G16040,
AT4G16105, AT4G16140, AT4G16545, AT4G16563, AT4G16670, VRN2, AT4G16970, AT4G16980, AT4G17150, AT4G17210, AT4G17215, AT4G17240, AT4G17243, AT4G17245, MSH4, AT4G17430, AT4G17440, HAT1, KAN3, PYR1, AT4G18030, AT4G18060, AT4G18070, AT4G18180, AT4G18340,
AT4G18380, AT4G06825, LSH9, AT4G18670, AT4G18690, AT4G06855, AT4G18900, ERD3, AT4G19200, AT4G19220, AT4G19410, AT4G06910, MIR4240, AT4G19860, GSO1, AT4G20250, PCAP1, LSD1, smB, CML42, AT4G20820, AT4G20880, DOF4.5, AT4G21300, AT4G07010,
NDB3, AT4G21580, AT4G21620, BGLU47, TOM1, MSRB7, MSRB9, AT4G21870, AT4G21880, PRORP3, AT4G21902, sks4, AT4G22212, IM, MRB1, AT4G22350, AT4G22360, AT4G22430, AT4G22620, CYP706A1, MBD1, UTR2, AT4G07115, AT4G23390, PIP1;5,
PPT1, NdhS, AT4G23895, CSLG3, NLP7, VEP1, CER2, HVA22D, TPD1, AT4G07305, SWEET14, AT4G25020, AT4G25090, AT4G25250, SAP10, AT4G25390, AT4G07375, AT4G25410, GA20OX1, AT4G25433, CBF1, BETA-OHASE 1, XTH14, AT4G25830, AT4G25980,
AT4G26190, AT4G26280, AT4G26480, AT4G26483, AT4G26490, WRKY20, AT4G26820, AT4G27250, SPL, AT4G07845, PPI1, AT4G27585, AT4G27595, AT4G27610, AT4G27870, AT4G27980, AT4G28030, UMAMIT33, AT4G28240, AT4G28260, RIC7, GrxC5, NINJA, AT4G28915, AT4G29020,
PAP2, AT4G29090, AT4G08055, HXK1, AT4G08065, SNF7.1, OZF2, PFK1, AT4G29440, AT4G08205, AT4G29700, CKX4, PIRL7, AT4G29890, AT4G29950, AT4G30090, HMA3, AT4G30130, HA2, AT4G30260, DGK7, AT4G30370, AT4G30380, AT4G30400, AT4G08305,
AT4G30650, AT4G30660, QWRF8, AT4G08355, AT4G30790, FAD6, AT4G30970, MIR156b, AT4G30975, AT4G31170, AT4G31180, AT4G08475, AT4G08495, AT4G31350, AT4G31351, AT4G31408, AT4G31410, CSLC5, AT4G31740, AT4G08565, ENP, AT4G31830, ENODL15, AT4G32050, PANK2,
AT4G32190, AT4G32230, AT4G08665, AT4G32470, AT4G32475, LUG, AT4G32820, AUR1, HB-8, CBL10, AT4G33040, AT4G33130, AT4G33140, AT4G33170, AT4G33180, AT4G08775, FAB1A, BCA5, AT4G33700, AT4G08835, AT4G08845, AT4G33985, LEJ1, UGT73B1, AT4G34140,
AT4G34180, HDR, AT4G34360, AT4G34420, AT4G34480, SQS2, AT4G09015, AVA-P1, AT4G34760, AT4G34810, AT4G09075, AT4G09085, AT4G35110, DAZ2, GLUR2, CPK5, AT4G35380, CST, AT4G35610, AT4G35690, PLDDELTA, AT4G35940, AT4G09285, AT4G09295, AT4G09305,
AT4G36500, BEE2, AT4G36550, AT4G36648, PMT6, APP1, AT4G09385, AT4G36770, HOS3-1, AT4G36925, PLP5, MES9, CYP81H1, CYP81D5, LBD39, BT5, AT4G09635, AT4G37710, SQE3, ACS8, XTH7, HKL3, AT4G38340, AT4G38380, RHS17,
sks9, KAK, GH9B16, AT4G39050, AT4G39150, AT4G39160, AT4G39230, AT4G39235, AT4G39404, AT4G39530, SK2, AT4G39820, AT4G39830, CYP79B2, HB16, AT4G09995, AGP3, PRSL1, AT5G00735, AT5G00740, AT5G01280, AT5G01290, APD2, AT5G01460, AT5G00770,
AT5G00775, CAX4, TAAC, AT5G01542, AT5G00785, AT5G01720, AT5G01732, AT5G01780, SR1, MIR2111b, PRA1.A1, AT5G02050, AT5G02060, AT5G02420, AT5G02460, HTA12, AT5G03130, FLA11, AT5G00910, AT5G03320, ATB' ALPHA, AT5G03510, MIR822, AT5G03660, AT5G03668,
AT5G03870, GYRB2, GLU1, ACA3, PKS4, SYTC, AT5G04310, AT5G04320, BTR1L, AT5G04440, SIM, AT5G04475, DME, ACR12, AT5G04750, AT5G04933, PYL5, AT5G05450, AT5G05830, AT5G05880, AT5G06043, TBL9, emb2735, AT5G06280, 2-Cys Prx B,
AT5G06350, AT5G06480, AT5G06490, AT5G06560, PGIP1, AT5G06930, ST2B, ST2A, AT5G01275, UMAMIT9, AT5G01285, CIPK2, AT5G07080, BON2, AT5G07315, APC3, PMSR3, KUOX1, PEI1, AT5G07580, AT5G07730, AT5G07940, AGAL2, AT5G08505, AT5G08520,
PI-4KBETA2, AT5G09630, SCPL19, AT5G09800, CESA5, AT5G10290, MES5, HPA1, AIL6, AT5G10530, AT5G10570, AT5G01775, AT5G01785, SNOR77, EMP1, HY5, AT5G01875, AT5G11416, GulLO3, AT5G11620, NOXY2, AT5G11770, AT5G11780, NDL2, EMB3135,
AT5G11960, AT5G11975, CLT3, AT5G12340, AT5G12440, AT5G12900, AT5G12940, AT5G12950, AT5G01955, AT5G13140, GILP, AT5G13200, AT5G13240, AAC2, SULTR4;1, SMT1, AT5G13970, AT5G13980, AT5G14105, IMD1, AT5G14210, AT5G14440, AT5G14450, AT5G14480, AT5G14700,
AT5G14920, AT5G15040, VDAC3, HB-3, AT5G02335, BNQ2, AT5G15240, AT5G02355, AT5G02375, AT5G02395, SPX4, AT5G15700, AT5G15710, SEP1, bZIP3, CO, AT5G15845, KIN1, GRF5, AT5G16060, CXE17, AT5G16430, IPP1, AT5G02595, SYP21,
BPA1, CSLD2, AT5G16920, AT5G17380, AT5G17390, AT5G17847, AT5G17850, DAR4, ATMS1, AT5G02835, AT5G02855, AT5G18005, SAUR19, AT5G18230, AT5G18245, AT5G18310, AT5G18650, AT5G02925, AT5G18980, AT5G19060, AT5G02985, AT5G03005, AT5G19095, AILP1, TSC10B,
AT5G19240, AT5G19250, AT5G19300, AT5G03075, AT5G19340, AT5G19420, AT5G19430, AT5G03085, AT5G03095, AT5G19730, emb2734, RAN-1, AT5G20060, AT5G20220, AGG3, AT5G20670, AT5G20885, AT5G21020, AT5G21105, AT5G21130, AKINBETA1, AT5G21970, TPR7, AT5G22070, AT5G22160,
AT5G22180, AT5G22190, MS1, NIT4, AT5G22390, AT5G22470, AT5G22580, TET12, AT5G23250, CXE18, AT5G23535, PDR2, AT5G23650, AT5G23760, AT5G23850, AT5G24170, AT5G24318, AT5G24370, YSL2, AT5G03785, VSP1, AT5G24879, AT5G24880, CYP714A1, AT5G24940,
AT5G03915, CYP71B11, AT5G03925, CYP71B12, ZFP3, AT5G25265, SHN3, AT5G25430, AT5G04015, AT5G25510, AT5G25520, AT5G25630, AT5G25770, AT5G25920, AT5G26160, AL4, AT5G26260, MSS1, AT5G26740, AT5G26731, AT5G26840, AT5G26960, AT5G26970, U4.8, U1.9,
AT5G04325, AT5G27395, AT5G27870, AT5G27930, AT5G04595, AT5G04605, AT5G28000, AT5G28050, AT5G35100, AT5G35180, AT5G35200, EGY1, CAC2, MIR396b, AT5G35525, GS2, AT5G35640, AT5G35970, AT5G36210, DEG10, AT5G37247, GSR 1, AT5G37650, AT5G37793, AT5G38090,
PERK8, AT5G38700, AT5G38780, VIM3, AT5G39715, AIG2L, HB23, AT5G39770, AT5G39785, PRE1, UMAMIT40, AT5G40250, CRK42, AT5G40640, AT5G40960, AT5G40970, AT5G41140, AT5G41690, UBC8, AT5G06185, AT5G41730, AT5G41740, AT5G42053, AT5G42092, PER64,
AT5G42190, VAR1, AT5G42510, AT5G42610, AT5G42620, AT5G06345, AT5G06365, AT5G42700, AT5G42740, AT5G42785, AT5G42850, AT5G06425, AT5G42940, AT5G42950, TRX3, AT5G43040, AT5G43064, AT5G43260, AT5G43450, AT5G43455, AT5G43460, AT5G06535, BHLH92, AT5G43745, KCS20,
APS4, MYA2, AT5G06545, FLS6, HOT5, CRA1, GLK2, TUB4, AT5G44345, AT5G44410, AT5G44440, DUR, MAP18, RAN1, AT5G45350, AT5G45470, AT5G45472, AT5G46325, SSP4, AT5G46620, AT5G46630, AT5G46780, AT5G46900, AT5G47020, AT5G47250,
AT5G47260, TIP2;3, AT5G47620, mtACP3, AT5G47730, AT5G47740, AT5G47900, CYP705A5, MET18, BBX8, AT5G48460, AT5G48465, AT5G48470, AT5G07185, AT5G48560, AT5G07295, GATA16, AT5G49440, PNG1, AT5G49900, cpHsc70-2, AT5G50000, AT5G50335, AT5G50910, FUM2,
SDHAF2, AT5G51190, OLEO3, AT5G51220, EMF2, AT5G51490, AT5G51585, AT5G51650, CPSF160, AT5G07745, AT5G51680, AT5G51845, AT5G51900, AT5G51910, AT5G51915, LTI78, OVA6, AT5G53020, AT5G07955, AT5G53260, AT5G53410, AT5G53540, CB5-E, MLO11, AT5G08065,
U3B, AT5G53990, AT5G54020, AT5G54030, AT5G08125, MYB49, MRE11, FQR1, AT5G54585, AT5G54620, TSB1, AT5G54860, MAPKKK15, AT5G55100, MAP65-1, IAMT1, AT5G55400, AT5G55505, AT5G55507, AT5G55508, FLA1, MIR156h, AT5G55840, AT5G55860, Hsp81.4,
HSP81-3, LLG1, AT5G56520, OXS3, MKK6, AT5G56590, AT5G08645, GNC, NAP1;3, AT5G08685, AT5G57000, LUT2, AT5G57340, AT5G57480, XTH13, AT5G57650, AT5G57655, XBAT32, CER3, AT5G08785, AT5G57820, MIR8167e, AT5G57830, AT5G57960, AT5G57970,
MIR390b, EOL2, FOLK, AT5G08845, ATL63, PMR5, cPT6, AT5G58900, CRCK1, AT5G59000, AT5G59020, COPT1, LTP4, AT5G59350, MIR172e, RTFL5, AT5G59540, UGT76E2, AT5G59610, AT5G59732, TMO6, AAK6, cPT8, cPT9, NRT2.3,
COB, ECT3, GR-RBP3, HDA18, AT5G61220, ANK6, AT5G09000, AT5G09005, AT5G61445, AT5G61560, AT5G09035, AT5G09040, AT5G09045, ARF2, HSFB2A, SLK2, TRM25, AT5G62210, AT5G62260, AT5G62420, MYB96, GSTU9, HVA22B, ALDH12A1, UBC3,
AT5G62570, AT5G62573, AT5G62610, AT5G62620, TUB2, AT5G62998, CYP94B1, ARI15, DGK2, AT5G63990, PI-4KBETA1, AT5G64120, AT5G64230, AGP1, AT5G64460, TBL12, HAM1, C/VIF2, AT5G64690, AT5G09255, ABR1, PROPEP1, AT5G65015, AT5G65030, AT5G65040,
GCL1, AT5G65290, GRF8, AT5G65440, AT5G09385, AT5G65480, AT5G65520, AT5G65590, AT5G09415, AT5G65660, AT5G65900, AT5G09545, AT5G09555, MLO10, STR18, CPK28, AT5G66220, AT5G66230, AT5G66240, AT5G66310, AT5G66567, AT5G66568, PSBO1, DAR3, AT5G66660,
AT5G09675, AT5G66670, AT5G66800, AT5G67000, AT5G09825, AT5G67200, CYCD3;2, RLK, AT5G67350, AT5G09895, AT5G67390, U2.8

Transcription factor: GBF3 (G-box binding factor 3)
